Organism: Schizosaccharomyces pombe
Source: PomBase single-locus phenotype annotations

Genes whose perturbation gives this phenotype (1):
- pmp1 (dual-specificity MAP kinase phosphatase Pmp1): pmp1delta (deletion, cell growth assay) PMID:12172965

Phenotype: decreased re-entry into mitotic cell cycle after pheromone arrest
A cellular process phenotype in which the occurrence of re-entry into the mitotic cell cycle after pheromone arrest is decreased.
Identifier: FYPO:0000557
Synonyms: decreased recovery from pheromone-induced cell cycle arrest; reduced re-entry into mitotic cell cycle after pheromone arrest
Parent terms: is a abnormal re-entry into mitotic cell cycle after pheromone arrest
